DisGeNET Gene-Disease Associations
Organism: Homo sapiens
Source: Harmonizome
Gene-disease associations sourced from curated repositories, GWAS catalogues, animal models and the scientific literature

## Blomstrand Dysplasia
Genes: PDE3A, PDE4D, PRKAR1A, PTH

## Periauricular Skin Pits
Benign congenital lesions of the periauricular soft tissue consisting of a blind-ending narrow tube or pit. (Human Phenotype Ontology, HP_0100277)
Genes: AUTS2, EDN1, GNAI3, PLCB4, PTCH1

## Pancreatitis Idiopathic
Genes: AKR1A1, CFTR, CTRC, PRSS1, SPINK1

## Pregnancy Loss, Recurrent
disease cluster belonging to disease group reproduction (Genetic Association Database)
Genes: F2

## Paraneoplastic Myositis
Genes: TRIM33

## Oral Candida Albicans Infection
Genes: IL17A, IL22

## Tibial Muscular Dystrophy
Genes: MYH7, TTN

## Left Anterior Fascicular Block
Conduction block in the anterior division of the left bundle branch of the bundle of His. (Human Phenotype Ontology, HP_0011711)
Genes: MYH7, SCN5A, TNNI3K, TRPM4

## Multiple Nevi
Genes: BRAF, PTPN11

## Eruptive Melanocytic Nevi
Genes: BRAF

## Esophageal Neuroendocrine Carcinoma
Genes: CHGA, KIT, PDGFRA, SYP

## Uncinate Seizures
Genes: KCNT1

## Upper Airway Resistance Sleep Apnea Syndrome
Genes: EDNRA

## Sleep Attack
Genes: HCRT, IL1B, NOS1, SOD2

## Ovarian Epithelial Cancer
Genes: ATG9A, MAPK10

## Refractory Acute Leukemia
Genes: ADA, DOT1L, IDUA

## Benign Hematuria
Genes: COL4A3, COL4A4

## Multiple Aneurysms
Genes: SMAD3

## Secondary Immune Deficiency
Genes: MBL2

## Aromatic Amino Acid Decarboxylase Deficiency
Genes: DDC, MAOB, OMD, PLPBP, PTS

## Childhood Bronchiectasis
Genes: ELANE

## Benign Neuroendocrine Tumor
Genes: CRYGD, POMC

## Iron Loading Anemia
Genes: IL1B, TNF

## Atrophy, Muscular, Spinobulbar
Genes: AR

## Northern Epilepsy Syndrome
Genes: CLN5, CLN8, CSTB, DLGAP2, NUCLEOLIN

## Cancer, Supratentorial
Genes: PMS2

## Berry Aneurysm
Genes: NCF1

## Giant Cell Epulis
Genes: CA2, CD68, CTSK, KRAS, PCNA, SPP1

## Groove Pancreatitis
Genes: CEACAM5

## Zoonotic Form Of Cutaneous Leishmaniasis
Genes: CCL2, CXCL8, GZMB, HSPA4, IFNG, IL10

